# Qrfpr

Organism: Mus musculus
Source: miEAA, NPInter mature

microRNAs (9):
- mmu-miR-489-3p
- mmu-miR-335-3p
- mmu-miR-871-5p
- mmu-miR-466i-3p
- mmu-miR-743b-3p
- mmu-miR-1942
- mmu-miR-425-3p
- mmu-miR-29a-3p
- mmu-miR-455-3p
